GO term: inositol metabolic process
Species: Candida dubliniensis CD36
Database: Gene Ontology annotations
Description: The chemical reactions and pathways involving inositol, 1,2,3,4,5,6-cyclohexanehexol, a growth factor for animals and microorganisms.
Identifier: GO:0006020
Synonyms: inositol metabolism; vitamin Bh metabolic process; vitamin Bh metabolism
Parent terms: is a polyol metabolic process
Child terms with annotated genes: inositol catabolic process (1)
Aspect: biological process
Evidence codes: IEA electronic annotation

Genes annotated directly (1):
- AFL1 (inositol polyphosphate kinase): acts upstream of or within, IEA

Further genes annotated to more specific terms (1):
- CD36_53820 (uncharacterized protein)
